# Glyoxylate iModulon

Organism: Escherichia coli K-12 MG1655
Source: iModulonDB, dataset precise815
Method: independent component analysis of an RNA expression compendium
Expression variance explained: 0.19%

Member genes:
- aceB (b4014): malate synthase A [Coenzyme transport and metabolism]
- aceA (b4015): isocitrate lyase [Energy production and conversion]
- aceK (b4016): isocitrate dehydrogenase kinase/phosphatase [Nucleotide transport and metabolism]

Regulator: Cra and IHF and Crp and IclR and ArcA
Category: Carbon Metabolism
Overlap with the known regulon: precision 100%, recall 100%
